Gene list: 18218118-Table4
Species: Homo sapiens
Database: Harmonizome dataset GeneSigDB Published Gene Signatures
Study: PMID:18218118
Link: http://genesigdb.org/genesigdb/signaturedetail.jsp?signatureId=18218118-Table4
Set type: PubMedID
Association: gene-PubMedID associations by PubMedID of publication reporting gene signature
Measurement: association by data aggregation

Genes (12):
- CD44 (CD44 molecule (IN blood group))
- CD5L (CD5 molecule like)
- CD86 (CD86 molecule)
- CHRNA4 (cholinergic receptor nicotinic alpha 4 subunit)
- CXCR4 (C-X-C motif chemokine receptor 4)
- HDC (histidine decarboxylase)
- MMP12 (matrix metallopeptidase 12)
- PEG3 (paternally expressed 3)
- SAA3P (serum amyloid A3, pseudogene)
- SH3KBP1 (SH3 domain containing kinase binding protein 1)
- SMARCA1 (SNF2 related chromatin remodeling ATPase 1)
- VCAM1 (vascular cell adhesion molecule 1)
